Organism: Homo sapiens
Source: Harmonizome dataset CCLE Cell Line Gene CNV Profiles
Set type: cell line
Association: gene-cell line associations by copy number variation of gene across cell lines
Measurement: copy number variation by microarray

High copy number (24):
PAN3-AS1 PAN3 FLT1 URAD FLT3 CDX2 PDX1 ATP5F1EP2 GPR12 WASF3 BASP1P1 MIR511 GTF3A MTIF3 RASL11A RPL21 SNORA27 SNORD102 GSX1 POLR1D LNX2 USP12 MRC1 MRGPRX1

Low copy number (350):
MPHOSPH9, MYL3, HCN1, AADAT, TARP, TOP2A, ZNF90, PIP4K2A, MS4A1, PCDH9, GOLGA8A, POU6F2-AS1, CFAP144P1, VOPP1, CDC14C, EGFR-AS1, SEC61G, FARP1, LSM5, LOC100130673, MRPL32, PSMA2, C7orf25, BLVRA, LOC100506895,
MIR3943, MRPS24, RP9P, RP9, TMED4, DDX56, PGAM2, POLD2, DBNL, MYL7, YKT6, MIR4649, POLM, AEBP1, GCK, OGDH, POLR2J4, UBE2D4, LINC00957, MIR4657, H2AZ2, PPIA, SPDYE1, RASA4CP, CAMK2B,
NUDCD3, NT5C3A, LINC00997, MIR550A2, ZNRF2P1, MIR550B2, RALA, YAE1, LOC646999, INHBA, LINC00265, KBTBD2, URGCP-MRPS24, URGCP, ASIC2, VPS41, FKBP9, AOAH-IT1, STARD3NL, MIR1200, EPDR1, SFRP4, GPR141, RPS2P32, MALSU1,
CBX3, NFE2L3, HNRNPA2B1, GPNMB, NUP42, TOMM7, IL6, SNORD93, LOC100506178, TMEM132D, LOC401324, UPP1, C7orf57, HUS1, SUN3, PKD1L1-AS1, EEPD1, LINC00525, LINC02902, LINC01446, NPC1L1, NACAD, MYO1G, PURB, SNORA9,
SNHG15, RAMP3, ZMIZ2, SNORA5C, SNORA5A, SNORA5B, IGFBP1, IGFBP3, RNY5, ADCY1, SEPTIN7P2, DPY19L1P1, MPLKIP, SNX10, POM121L12, DKFZP586I1420, ZNRF2, MIR550B1, MIR550A1, GGCT, CRHR2, GARS1, LOC401320, HPVC1, INMT,
AQP1, TRIL, HOXA-AS3, HOXA6, HOXA7, HOXA3, HOXA5, HOXA4, HOXA1, HOXA9, HOXA10, HOXA10-HOXA9, MIR196B, HOXA10-AS, HOXA2, HOTAIRM1, SKAP2, LINC02860, PRR15, VSTM2A-OT1, VSTM2A, HERPUD2, MIR148A, MATCAP2, AOAH,
NME8, CCDC126, CLK2P1, FAM221A, KIAA0087, COA1, INHBA-AS1, HYCC1, TBX20, DPY19L1, FKBP14, MTURN, MIR550A3, AVL9, FASTKD4, CCM2, TNS3, NOD1, IGF2BP3, INMT-MINDY4, MINDY4, NPVF, LOC100506497, TMEM196, MIR3146,
POLR1F, LANCL2, CYCS, ANLN, GSDME, FERD3L, TWIST1, TRA2A, STK31, PALS2, NEUROD6, EGFR, WIPF3, PLEKHA8, DPY19L2P3, ZNRF2P2, ITPRID1, PPP1R17, RPL23P8, GHRHR, DDC-AS1, SP4, DPY19L2P1, OCM, PRPS1L1,
LOC441204, NPY, KLHL7-DT, KLHL7, SP8, SCRN1, OSBPL3, RNF216-IT1, JAZF1-AS1, VWC2, EVX1, HOXA11-AS, HOTTIP, HOXA11, HOXA13, FIGNL1, ZDHHC4, INTS15, ZNF853, ADCYAP1R1, COXFA4, BMPER, MIR1233-1, MIR1233-2, ACTB,
FSCN1, MIR589, FBXL18, TAX1BP1, PKD1L1, FAM220A, GRID2IP, KDELR2, RAC1, PMS2CL, PER3P1, AIMP2, USP42, CPVL, TMEM106B, MACC1-AS1, MACC1, C1GALT1, RNF216, SEPTIN7, WIPI2, CDK13, AGR2, AGR3, ANKMY2,
SOSTDC1, EIF2AK1, RNF216P1, RBAKDN, RBAK, RBAK-RBAKDN, AHR, RPA3, ZNF12, ITGB8, SLC29A4, HIBADH, VWDE, SPMIP7, PMS2, DAGLB, ARL4A, ZPBP, MEOX2, MIR4648, BRAT1, LFNG, AMZ1, CYTH3, LOC100131257,
DDC, SCIN, MIOS, LRRC72, PAPOLB, RADIL, AP5Z1, MIR4656, CHST12, TTYH3, TNRC18, RAPGEF5, GLCCI1, SNX13, MMD2, SPMIP4, GNA12, COBL, TSPAN13, FOXK1, HECW1, ELFN1, MRM2, NUDT1, GRB10,
ICA1, NPSR1, PSMG3-AS1, INTS1, MAFK, TFAMP1, TMEM184A, PSMG3, UNCX, CRPPA-AS1, MIR4655, PHF14, IKZF1, SNX8, GGT3P, BZW2, ZNF890P, MICALL2, ZFAND2A, CYP2W1, JAZF1, MIR339, STEAP1B, IQCE, ZNF815P,
STK17A, ETV1, DNAH11, COL28A1, COX19, CARD11, FLJ44511, PDGFA, FOXL3-OT1, LOC442497, AMPH, GPR146, CREB5, PRKAR1B, DNAAF5, GET4, SUN1, ADAP1, UMAD1, HDAC9, SUGCT, FAM20C, EIF3B, GPER1, NXPH1

Gene list: SEM
